# voltage-gated potassium channel activity involved in atrial cardiac muscle cell action potential repolarization

Organism: Canis lupus familiaris
Source: Gene Ontology annotations
Aspect: molecular function
Evidence codes: IEA electronic annotation

Enables the transmembrane transfer of a potassium ion by a voltage-gated channel through the plasma membrane of an atrial cardiomyocyte contributing to the repolarization phase of an action potential. A voltage-gated channel is a channel whose open state is dependent on the voltage across the membrane in which it is embedded.

Genes annotated directly (2):
- KCNA5 (potassium voltage-gated channel subfamily A member 5): enables, IEA
- KCNQ1 (potassium voltage-gated channel subfamily Q member 1): enables, IEA

Identifier: GO:0086089
Synonyms: voltage-gated potassium channel activity involved in atrial cardiomyocyte action potential repolarization
Parent terms: is a voltage-gated potassium channel activity involved in cardiac muscle cell action potential repolarization
